Relations of Homo sapiens NR5A1 in curated interaction databases, through Pathway Commons

NR5A1 interacts with ACTB (IntAct) [PMID 24635384]; ALYREF (BioGRID) [PMID 17190602]; AR (HPRD) [PMID 11518799]; ASAH1 (IntAct) [PMID 22927646]; BARD1 (BioGRID) [PMID 21087664]; C2CD6 (IntAct/BioGRID) [PMID 32296183]; CEBPB (IntAct) [PMID 24635384]; CKS1B (IntAct/BioGRID) [PMID 32296183]; CREBBP (BioGRID) [PMID 10628748]; CRK (IntAct) [PMID 17474147]; CTNNB1 (BioGRID/HPRD) [PMID 12554773]; CUL4B (BioGRID) [PMID 28225217]; CXXC1 (IntAct/BioGRID) [PMID 20211142]; CYP17A1 (IntAct) [PMID 22927646]; DDX39B (BioGRID) [PMID 17190602]; DEK (IntAct) [PMID 24635384]; DUX4L9 (IntAct) [PMID 26816005]; EDF1 (IntAct/BioGRID/HPRD) [PMID 8164657, 10567391]; EIF4A3 (BioGRID) [PMID 17190602]; ELAVL1 (IntAct/BioGRID) [PMID 19322201, 24635384]; FYN (IntAct) [PMID 17474147]; GATA4 (BioGRID/HPRD) [PMID 10446911]; GRB2 (IntAct) [PMID 17474147]; GTF2B (BioGRID/HPRD) [PMID 10478848]; HDAC1 (IntAct) [PMID 24635384].
NR5A1 interacts with HNRNPA1 (IntAct) [PMID 24635384]; HNRNPA2B1 (IntAct) [PMID 24635384]; HNRNPA3 (IntAct) [PMID 24635384]; HNRNPC (IntAct) [PMID 24635384]; HNRNPF (IntAct) [PMID 24635384]; HNRNPM (IntAct) [PMID 24635384]; HNRNPU (IntAct) [PMID 24635384]; HRNR (IntAct) [PMID 24635384]; HSPA1A (IntAct) [PMID 24635384]; HSPA1B (IntAct) [PMID 24635384]; JUN (IntAct/BioGRID/HPRD) [PMID 10478848, 24635384]; MAPK1 (HPRD) [PMID 10230405]; MC2R (IntAct) [PMID 22927646]; NCK1 (IntAct) [PMID 17474147]; NCK2 (IntAct/BioGRID) [PMID 25416956]; NCOA1 (BioGRID/HPRD) [PMID 9328345]; NCOA2 (BIND) [PMID 15897460]; NFKB2 (HPRD) [PMID 12917325]; NFYA (HPRD) [PMID 12730328]; NR0B1 (IntAct/BioGRID/HPRD) [PMID 11459805, 11713202, 14963109, 22927646, 25416956, 25910212 and 1 more]; NR4A2 (IntAct) [PMID 22927646]; NRIP1 (BioGRID/HPRD) [PMID 11459805, 12782406]; NTAQ1 (IntAct/BioGRID) [PMID 32296183]; PIAS1 (HPRD) [PMID 15192080]; PIK3R1 (IntAct) [PMID 17474147].
NR5A1 interacts with PITX1 (BioGRID/HPRD) [PMID 10369682]; PNRC2 (IntAct/HPRD) [PMID 11574675]; PRKDC (IntAct) [PMID 24635384]; PROX1 (IntAct/HPRD) [PMID 16488887]; RAD54L2 (BioGRID) [PMID 19692572]; RALY (IntAct) [PMID 24635384]; RFC4 (IntAct) [PMID 24635384]; RFC5 (IntAct/BioGRID) [PMID 32296183]; SMARCA5 (IntAct) [PMID 24635384]; SMARCC1 (IntAct) [PMID 24635384]; SMARCD3 (HPRD) [PMID 14701856]; SOX2 (HPRD) [PMID 12732652]; SOX8 (HPRD) [PMID 12732652]; SOX9 (BioGRID/HPRD) [PMID 9774680]; SP1 (BioGRID/HPRD) [PMID 10919277]; TBX19 (HPRD) [PMID 12651892]; TEKT4 (IntAct/BioGRID) [PMID 32296183]; THOC2 (BioGRID) [PMID 17190602]; TRAPPC2 (BioGRID) [PMID 20498720]; TRAPPC2B (BioGRID) [PMID 20498720]; TRERF1 (BioGRID/HPRD) [PMID 12101186]; TRIM28 (IntAct) [PMID 24635384]; UBE2I (BioGRID) [PMID 19692572]; XRCC6 (IntAct) [PMID 24635384]; ZNF653 (BioGRID/HPRD) [PMID 12920234].
NR5A1 interacts with ZRANB1 (BioGRID) [PMID 35944360].
NR5A1 is in a complex with ASAH1 (CORUM) [PMID 22927646]; PSAP (CORUM) [PMID 22927646].